Organism: Homo sapiens
Source: ChEA3 tissue library, circulatory
Content: genes co-expressed with the factor in samples of this tissue

Co-expressed genes (300):
SP1, PUM2, CGGBP1, MARF1, RABGAP1, ZNF510, ZNF678, RBL2, ZNF318, PPP4R3B, PAFAH1B1, TIA1, SF3B1, ZNF84, PHKB, ICE2, MLLT10, DDX17, RC3H2, C2CD5, GOLGA8J, KMT2A, NFXL1, ZNF182, AFF1,
TRIM44, ZNF664, IRAK4, CDK19, SLF2, PDS5A, IREB2, FCHO2, RCOR3, FNTA, YTHDC2, PCMTD2, ATF7IP, TASOR, POGZ, NSD3, PDIK1L, ZFP3, PHIP, ERAP1, ZKSCAN8, RHOT1, ZBTB44, GTF2I, NCBP3,
WAC, VPS54, ZKSCAN1, CREB1, ZMYM2, ZNF711, PCM1, BPTF, ZNF140, CLASP1, SMARCA2, CPSF6, CEP57, COG5, NAALAD2, UBXN7, ZNF532, MED13L, SOS1, RFX7, AGO4, NPEPPS, ARFGEF1, PIAS1, CAMSAP2,
RESF1, NIPBL, MAPK8, KMT5B, BAZ2B, DNAJC10, PPP1R21, XPO1, MBTD1, ZNF235, SPIN1, NCOR1, ZC3H11A, ZNF107, FOXN3, OGT, ARHGEF6, UBN2, ZNF75D, USP34, ZNF280D, DDHD2, KDM3A, SCAF11, PAPOLA,
VEZF1, POT1, PBRM1, HNRNPU, LATS1, KLF12, ROCK1, TCF12, TAF1, TJP1, LRRC37A16P, RP11-213G2.3, TOP2B, DMTF1, TMPRSS13, NFAT5, MON2, IPO8, NSD1, PJA2, AC005477.1, RBM33, RAB30, DCAF10, MSANTD2,
BLTP1, ZBTB37, TXNIP, PDPR, EIF4EBP2, USP33, ZNF507, RP11-22B10.3, ZNF138, AKAP11, LRRC37A4P, ANKRD26, EPC2, ZNF33B, AC069063.2, ITCH, TRDMT1, HECTD2, LRCH2, RABEP1, ARID1B, NR2C2, JAK2, PDSS1P1, ICE1,
ZMYND11, ATE1, PKN2, TRAPPC8, WASL, ZNF322, GVINP1, MTCO2P11, GABPA, QSER1, ARL17A, CPLANE1, SYNJ1, STAG1, MBNL3, PHF20L1, POF1B, VAMP4, SEPSECS, RP11-231N9.1, PPIP5K2, ZNF83, AKT3, MBD5, TBCEL,
SOX5, DDX6, GOLGA8N, GATAD1, BMPR2, FAM185BP, ZNF189, ATM, ZMYM4, NREP, MATR3, PIK3CA, YLPM1, ZNF207, LUC7L3, PRR14L, SYNRG, GUCY1A1, TBC1D5, LRRC37BP1, MTCYBP32, STX7, LNPEP, PHF14, AC007000.10,
CCDC88A, ZNF248, CERS6, ZFYVE16, PNISR, PHF10, RFX3, ZNF782, SLC26A7, UTS2B, FBXL3, FAM135A, MSL1, N4BP2, DCP2, ARL5A, USP48, NKTR, ZNF137P, SUPT20H, ITSN2, SOS2, STX16, LCORL, ABI2,
P2RY13, ANKRD20A8P, NR2C1, CRTC3, ZNF449, RASA1, MAP3K1, MARK1, PHYHIPL, ZNF24, DICER1, TMEM123, PTAR1, PDS5B, SHPRH, MRTFB, CSDE1, SMC6, BICRAL, MTATP6P11, FAM117B, TRIM33, PARP11, CYP4F12, USF3,
WDR19, NUDT21, TXLNGY, FAM181B, TNKS2, CCDC6, DPY19L4, XAF1, NNT, BLTP3A, SP3, TSPYL6, TARBP1, MED14, TRAPPC11, TAS2R13, KIAA1143, CHM, PRKD3, PCMTD1, WNK1, TRIP12, APPBP2, RSF1, RP11-147L13.7,
SMAD4, WASH5P, PIKFYVE, HERC2P9, COBLL1, EPB41L4A, RAD50, OGA, PHC3, NBEA, USP24, CTD-2265D6.2, SPDYE11, ZNF260, TNRC6A, CNOT1, ROBO2, CASD1, CTD-2245F17.3, C1orf105, UBA2, LUC7L2, DCAF17, CTC-325H20.7, MAK

Transcription factor: ZBTB26 (zinc finger and BTB domain containing 26)
